GO0042053 regulation of dopamine metabolic process
Mus musculus, miEAA, miRWalk GO mature

microRNAs (6):
mmu-miR-19b-3p mmu-miR-24-3p mmu-miR-132-3p mmu-miR-301b-3p mmu-miR-7b-5p mmu-miR-340-5p
